Organism: Homo sapiens
Source: miEAA, NPInter precursor

microRNAs (1):
- hsa-mir-181d

microRNA set: NONHSAG049422
